gadWX-KO
Escherichia coli K-12, iModulonDB, PRECISE 278

Function: Accounts for gadW and gadX knock-outs
Category: Genomic Alterations
Method: independent component analysis of RNA-seq profiles; genes with weights of opposite sign move in opposite directions

Genes (2):
- gadW (DNA-binding transcriptional dual regulator GadW): weight +0.464
- gadX (DNA-binding transcriptional dual regulator GadX): weight -0.415
